# positive regulation of skeletal muscle tissue regeneration

Organism: Macaca mulatta
Source: Gene Ontology annotations
Aspect: biological process
Evidence codes: IEA electronic annotation

Any process that activates or increase the rate of skeletal muscle regeneration.

Genes annotated directly: involved in, IEA (4):
- CD36 (CD36 molecule)
- PPARD (peroxisome proliferator activated receptor delta)
- IGF1 (insulin like growth factor 1)
- MAPK1 (mitogen-activated protein kinase 1)

Further genes annotated to more specific terms (2):
SOX15 CAPN3

Identifier: GO:0043415
Synonyms: up regulation of skeletal muscle regeneration; up-regulation of skeletal muscle regeneration; upregulation of skeletal muscle regeneration
Parent terms: is a regulation of skeletal muscle tissue regeneration; is a positive regulation of developmental growth
Regulates: positively regulates skeletal muscle tissue regeneration
Child terms with annotated genes: positive regulation of satellite cell activation involved in skeletal muscle regeneration (2)
